# negative regulation of oligodendrocyte progenitor proliferation

Organism: Rattus norvegicus
Source: Gene Ontology annotations
Aspect: biological process
Evidence codes: IMP mutant phenotype; ISO sequence orthology; ISS sequence or structural similarity

Any process that stops or decreases the rate or extent of oligodendrocyte progenitor proliferation.

Genes annotated directly (4):
- Cntfr (ciliary neurotrophic factor receptor): involved in, ISS; ISO
- Sirt2 (sirtuin 2): involved in, IMP PMID:17344398
- Gdpd2 (glycerophosphodiester phosphodiesterase domain containing 2): involved in, ISO
- Cntf (ciliary neurotrophic factor): involved in, ISS; ISO

Identifier: GO:0070446
Synonyms: negative regulation of oligodendrocyte precursor proliferation
Parent terms: is a negative regulation of gliogenesis; is a regulation of oligodendrocyte progenitor proliferation; is a negative regulation of neural precursor cell proliferation
Regulates: negatively regulates oligodendrocyte progenitor proliferation
